microRNA set: TCEANC2
Species: Homo sapiens
Database: miEAA, miRTarBase mature

microRNAs (38):
hsa-miR-10b-3p, hsa-miR-1247-3p, hsa-miR-1267, hsa-miR-1281, hsa-miR-1304-3p, hsa-miR-143-5p, hsa-miR-150-3p, hsa-miR-1976, hsa-miR-21-5p, hsa-miR-216b-5p, hsa-miR-3124-3p, hsa-miR-3127-3p, hsa-miR-367-5p, hsa-miR-3942-3p, hsa-miR-4267, hsa-miR-4279, hsa-miR-4423-5p, hsa-miR-4485-5p, hsa-miR-4722-3p, hsa-miR-4772-3p, hsa-miR-498-5p, hsa-miR-5100, hsa-miR-516a-3p, hsa-miR-516b-3p, hsa-miR-5571-5p,
hsa-miR-5698, hsa-miR-590-5p, hsa-miR-634, hsa-miR-6499-3p, hsa-miR-6501-5p, hsa-miR-6727-3p, hsa-miR-6736-3p, hsa-miR-6747-3p, hsa-miR-6756-3p, hsa-miR-6778-3p, hsa-miR-6787-3p, hsa-miR-6890-3p, hsa-miR-744-3p
